GO term: nuclear-transcribed mRNA poly(A) tail shortening
Species: Candida albicans SC5314
Database: Gene Ontology annotations
Description: Shortening of the poly(A) tail of a nuclear-transcribed mRNA from full length to an oligo(A) length.
Identifier: GO:0000289
Parent terms: is a nuclear-transcribed mRNA catabolic process; part of nuclear-transcribed mRNA catabolic process, deadenylation-dependent decay
Aspect: biological process
Evidence codes: IBA biological aspect of ancestor; IEA electronic annotation; ISM sequence model

Genes annotated directly (4):
- POP2 (CCR4-NOT core DEDD family RNase subunit): acts upstream of or within, ISM PMID:21299651
- CAALFM_C703840WA (CCR4-NOT core subunit): acts upstream of or within, IEA
- CCR4 (CCR4-NOT core exoribonuclease subunit): acts upstream of or within, ISM PMID:21299651 | involved in, IBA
- CAALFM_C103370WA (polyadenylate-binding protein): acts upstream of or within, IEA

Genes annotated directly: involved in, IBA (6):
CAALFM_C100330CA CAALFM_C102850WA CAALFM_C109070WA NOT3 NOT5 PAN3
